Organism: Mus musculus
Source: CellMarker 2.0
Tissue: Heart muscle
Condition: normal

Marker genes (2):
- Kcnj8 (potassium inwardly-rectifying channel, subfamily J, member 8): experiment (PMID 33296652)
- Pdgfrb (platelet derived growth factor receptor, beta polypeptide): experiment (PMID 33296652)

Cell type: Pericyte, Heart muscle
Cell Ontology: CL:0000669
Papers: Cell-Type-Specific Gene Regulatory Networks Underlying Murine Neonatal Heart Regeneration at Single-Cell Resolution. Cell reports 2020 (PMID 33296652)
